# microtubule-based movement

Organism: Gallus gallus
Source: Gene Ontology annotations
Aspect: biological process
Evidence codes: IBA biological aspect of ancestor; IEA electronic annotation; ISS sequence or structural similarity

A microtubule-based process that results in the movement of organelles, other microtubules, or other cellular components. Examples include motor-driven movement along microtubules and movement driven by polymerization or depolymerization of microtubules.

Genes annotated directly (1):
- DYNC1LI1 (dynein cytoplasmic 1 light intermediate chain 1): involved in, IEA; IBA; ISS

Genes annotated directly: involved in, IEA; IBA (20):
CENPE DYNC1LI2 DYNLRB1 DYNLRB2 KIF13A KIF13B KIF14 KIF15 KIF20AL KIF21A KIF21B KIF23 KIF27 KIF2A KIF3C KIF6 KIF7 KIF9 LOC107053365 LOC776720

Genes annotated directly: involved in, IEA (44):
- A0A8V0X8G2
- DNAH1 (dynein axonemal heavy chain 1)
- DNAH10 (dynein axonemal heavy chain 10)
- DNAH12 (dynein, axonemal, heavy chain 12)
- DNAH17 (dynein axonemal heavy chain 17)
- DNAH3 (dynein axonemal heavy chain 3)
- DNAH5 (dynein axonemal heavy chain 5)
- DNAH5L (dynein axonemal heavy chain 5-like)
- DNAH7 (dynein axonemal heavy chain 7)
- DNAH8 (dynein axonemal heavy chain 8)
- DNAH9 (dynein axonemal heavy chain 9)
- DNAI1 (dynein axonemal intermediate chain 1)
- DYNC1H1 (dynein cytoplasmic 1 heavy chain 1)
- DYNC1I1 (dynein cytoplasmic 1 intermediate chain 1)
- DYNC1I2 (dynein cytoplasmic 1 intermediate chain 2)
- DYNC2H1 (dynein cytoplasmic 2 heavy chain 1)
- IFT81 (intraflagellar transport 81)
- KIF11 (kinesin family member 11)
- KIF12 (kinesin family member 12)
- KIF16B (kinesin family member 16B)
- KIF18A (kinesin family member 18A)
- KIF18B (kinesin family member 18B)
- KIF19 (kinesin family member 19)
- KIF1A (kinesin family member 1A)
- KIF1B (kinesin family member 1B)
- KIF20A (kinesin family member 20A)
- KIF20B (kinesin family member 20B)
- KIF24 (kinesin family member 24)
- KIF25 (kinesin family member 25)
- KIF26A (kinesin family member 26A)
- KIF26B (kinesin family member 26B)
- KIF28P (kinesin family member 28, pseudogene)
- KIF2B (kinesin family member 2B)
- KIF2C (kinesin family member 2C)
- KIF3A (kinesin family member 3A)
- KIF3B (kinesin family member 3B)
- KIF4B (kinesin family member 4B)
- KIF5B (kinesin family member 5B)
- KIF5C (kinesin family member 5C)
- KIFC1 (kinesin family member C1)
- KIFC2 (kinesin family member C2)
- KTN1 (kinectin 1)
- LOC107050879 (kinesin heavy chain)
- STARD9 (StAR related lipid transfer domain containing 9)

Genes annotated directly: involved in, IBA (7):
- BICD2 (BICD cargo adaptor 2)
- KLC1 (kinesin light chain 1)
- KLC2 (kinesin light chain 2)
- TCTE1 (t-complex-associated-testis-expressed 1)
- TCTE3 (t-complex-associated-testis-expressed 3)
- TCTEX1D1 (Tctex1 domain containing 1)
- TCTEX1D4 (Tctex1 domain containing 4)

Further genes annotated to more specific terms (171):
PIERCE1, TMEM201, DZIP1, MAP1A, HYDIN, DNAAF4, STAU2, RUFY4, BLOC1S5, A0A8V0YM68, AP3M2, NME7, TRAK2, EFHB, IFT27, LZTFL1, LRRC6, GRK2, DLG2, CEP78, ACTR10L, VAMP7, NME5, TRAF3IP1, CFAP161,
IFT70A, IQCG, SPAG8, BICDL1, TTLL5, CFAP44, RHOT1, DNAI2, ACTR10, IFT88, LCA5L, RAB17, LOC107055082, DNAAF5, CEP131, DYL2, PIH1D3, CCDC39, HNRNPU, DUSP3, MNS1, WDR19, WDR34, OFD1, BLOC1S2,
DYNC2LI1, DDX4, ARMC10, WDR63, IFT52, SPAST, LRRC46, PURA, IFT140, DDO, HSBP1, DTNBP1, ARL8B, CFAP70, LRRC23, HIF1A, CFAP206, ATP2B4, ARL8BL, ENKUR, A0A8V0Z6U3, IFT172, STAU1, IFT57, CFAP43,
TENT5C, WDR78, MGARP, SFPQ, CCDC40, IFT122, SPAG17, SSX2IP, CFAP221, GAS8, IFT46, CFAP107, RIBC2, RAB21, LOC107049033, TMEM230, ARHGAP21, PEX14, CFAP61, AP3B2, SPMIP6, DRC7, NDE1, NEFH, AP3M1,
ARL8A, SPACA9, CFAP97D1, FYCO1, DNALI1, EFHC2, WDR60, ZMYND12, CFAP77, NETO1, LCA5, AP3S1, CFAP20, CFAP54, TTC12, DCTN2, TEKT3, IFT74, BLOC1S1, TTLL1, WDR35, MEIG1, SYBU, ACTR1A, TTC29,
CFAP68, TTC21B, CFAP58, PAFAH1B1, BLOC1S6, TEKT2, CCDC63, CFAP65, DNAAF2, RHOT2, CFAP45, NEFL, CCDC146, ARMC2, NDEL1, TEKT5, SUN1, SPEF2, HSPB1, SPG11, ICK, DYL1, LOC100858984, HAP1, KIF1BP,
C1HXORF59, HTT, DNAAF1, TRAK1, SUN2, CIMIP2C, BORCS5, MREG, TCTEX1D2, CCDC103, IQUB, AP3D1, PCM1, LOC107051449, IFT43, BICD1, MAFIP, TEKT1, HSPB11, ADCY3, TPGS1

Identifier: GO:0007018
Parent terms: is a microtubule-based process
Child terms with annotated genes: cilium movement (88); transport along microtubule (106); establishment of mitochondrion localization, microtubule-mediated (14); microtubule sliding (1); chromosome movement towards spindle pole (3); microtubule plus-end directed mitotic chromosome migration (1)
